Set: SLC13A1
Species: Homo sapiens
Database: Harmonizome dataset Pathway Commons Protein-Protein Interactions
Description: solute carrier family 13 (sodium/sulfate symporter), member 1.  (NCBI Entrez Gene Database, 6561)
Link: http://www.ncbi.nlm.nih.gov/gene/6561
Set type: interacting protein
Association: protein-protein associations from low-throughput or high-throughput protein-protein interaction data
Measurement: association by data aggregation

Genes (13):
GRIN2D, CAMK2D, CAMK2A, GRIN1, CAMK2B, GRIN2C, AKAP9, GRIN2B, GRIN2A, DLG4, CAMK2G, NEFL, ACTN2
